Organism: Mus musculus
Source: miEAA, GO Annotations indirect mature

microRNAs (15):
mmu-miR-107-3p, mmu-miR-122-5p, mmu-miR-126a-3p, mmu-miR-126a-5p, mmu-miR-155-5p, mmu-miR-1904, mmu-miR-195a-5p, mmu-miR-34b-5p, mmu-miR-466b-5p, mmu-miR-466c-5p, mmu-miR-466o-5p, mmu-miR-511-3p, mmu-miR-544-3p, mmu-miR-568, mmu-miR-876-5p

microRNA set: regulation of erythrocyte differentiation (GO:0045646)
